microRNA: hsa-miR-498-5p
Species: Homo sapiens
Database: DIANA-TarBase v9

Targets supported by HITS-CLIP (24):
- ADO (2-aminoethanethiol dioxygenase)
- AGO1 (argonaute RISC component 1)
- APAF1 (apoptotic peptidase activating factor 1)
- ATP2B1 (ATPase plasma membrane Ca2+ transporting 1)
- COA7 (cytochrome c oxidase assembly factor 7)
- EZH2 (enhancer of zeste 2 polycomb repressive complex 2 subunit)
- FAF1 (Fas associated factor 1)
- GATAD2B (GATA zinc finger domain containing 2B)
- ITPRID2 (ITPR interacting domain containing 2)
- LCOR (ligand dependent nuclear receptor corepressor)
- MDFIC (MyoD family inhibitor domain containing)
- NDFIP1 (Nedd4 family interacting protein 1)
- NEK9 (NIMA related kinase 9)
- NUP133 (nucleoporin 133)
- RALGAPB (Ral GTPase activating protein non-catalytic subunit beta)
- RMDN3 (regulator of microtubule dynamics 3)
- SFMBT2 (Scm like with four mbt domains 2)
- SKI (SKI proto-oncogene)
- SLC38A1 (solute carrier family 38 member 1)
- SMC2 (structural maintenance of chromosomes 2)
- SNX25 (sorting nexin 25)
- SPRED1 (sprouty related EVH1 domain containing 1)
- TOB1 (transducer of ERBB2, 1)
- TUG1 (taurine up-regulated 1)
